Organism: Mus musculus
Source: miEAA, GO Annotations indirect mature

microRNAs (5):
- mmu-miR-666-3p
- mmu-miR-99b-5p
- mmu-miR-370-3p
- mmu-miR-15a-5p
- mmu-miR-188-5p

microRNA set: regulation of response to food (GO:0032095)
